Organism: Bos taurus
Source: Gene Ontology annotations
Aspect: cellular component
Evidence codes: IEA electronic annotation

Genes annotated directly (3):
- BMAL1 (basic helix-loop-helix ARNT like 1): part of, IEA
- BMAL2 (basic helix-loop-helix ARNT like 2): part of, IEA
- CLOCK (clock circadian regulator): part of, IEA

GO term: CLOCK-BMAL transcription complex
Transcription factor complex which interacts with E-box regulatory elements in target genes, including Period (Per1, Per2, Per3) and Cryptochrome (Cry1, Cry2), to activate their transcription during the daytime. The CRY-PER complexes inhibit CLOCK-BMAL1-driven transcription in a negative feedback loop to generate circadian rhythms.
Identifier: GO:1990513
Synonyms: CLOCK/BMAL complex
Parent terms: is a RNA polymerase II transcription regulator complex
